Organism: Mus musculus
Source: miEAA, GO Annotations indirect mature

microRNAs (3):
- mmu-miR-126a-5p
- mmu-miR-155-5p
- mmu-miR-126a-3p

microRNA set: endothelial to hematopoietic transition (GO:0098508)
